abdominal obesity-metabolic syndrome 1
Mus musculus, Rat Genome Database disease ontology annotations

An abdominal obesity-metabolic syndrome characterized by insulin resistance and hyperinsulinemia, dyslipidemia, essential hypertension, abdominal obesity, glucose intolerance or noninsulin-dependent diabetes mellitus and an increased risk of cardiovascular events.

Identifier: DOID:14221
Synonyms: AOMS1; dysmetabolic syndrome X; metabolic syndrome X
Parent terms: is a abdominal obesity-metabolic syndrome
Evidence codes: IAGP association of genotype and phenotype; IMP mutant phenotype; ISO sequence orthology

Genes annotated directly (10):
- Atp2a2 (ATPase, Ca++ transporting, cardiac muscle, slow twitch 2): ISO PMID:23997093
- Bax (BCL2-associated X protein): treatment, ISO PMID:27131981
- Bcl2 (B cell leukemia/lymphoma 2): treatment, ISO PMID:27131981
- Fadd (Fas associated via death domain): treatment, ISO PMID:27131981
- Fas (Fas cell surface death receptor): ISO PMID:30172001
- Lep (leptin): IAGP from MouseDO
- Lpl (lipoprotein lipase): treatment, ISO PMID:26996629
- Mttp (microsomal triglyceride transfer protein): ISO from ClinVar PMID:25741868
- Tlr2 (toll-like receptor 2): susceptibility, IMP PMID:19841034
- Trp53inp1 (transformation related protein 53 inducible nuclear protein 1): IAGP from MouseDO
